Organism: Homo sapiens
Source: Harmonizome dataset HPO Gene-Disease Associations
Set type: phenotype
Association: gene-phenotype associations by mapping disease genes to disease phenotypes
Measurement: association by data aggregation

Genes (11):
MKKS RAB23 SETBP1 WFS1 NAA10 FLNA HPSE2 FOXF1 CHRM3 SOX17 TP63

Gene set: hydroureter
The distention of the ureter with urine. (Human Phenotype Ontology, HP_0000072)
Link: http://compbio.charite.de/hpoweb/showterm?id=HP:0000072
